Phenotype: dopaminergic PPL1 neuron
Species: Drosophila melanogaster
Database: FlyBase phenotype annotations (phenotypic class, or the anatomical structure affected)
Description: A dopaminergic neuron whose cell body is located in a cluster of approximately 12 cell bodies in the cortex of the posterior inferior lateral protocerebrum of the adult brain, immediately lateral to the mushroom body calyx. Members of this group project to various parts of the mushroom body: the tip of the alpha lobe; the tip of the alpha' lobe; the upper portion of the alpha lobe segment 2; alpha lobe segment 1 and the lower part of segment 2; and the pedunculus and spur (Mao and Davis, 2009). Long-range fibers project bilaterally to and arborize in the tips and stalks of the alpha and alpha' lobes, the heel and the peduncle (Claridge-Chang et al., 2009). Other members of this group arborize in areas other than the mushroom body: the edge of the medial portions of the medial lobes; broad areas surrounding the ipsilateral vertical lobes; areas posterior to the ipsilateral vertical lobes; the entire span of the superior arch (Mao and Davis, 2009) and the central complex (Claridge-Chang et al., 2009).
Identifier: FBbt:00100219
Synonyms: DL1 cell cluster neuron; PPL1; PPL1 cluster neuron; protocerebral posteriolateral dopaminergic cluster neuron 1; protocerebral posterior lateral cluster neuron 1; TH-positive posteriolateral cluster neuron 1
Parent terms: is a supraesophageal ganglion neuron; is a adult dopaminergic neuron; is a adult CNS neuron; part of adult brain

Genes whose perturbation gives this phenotype (14):
- Chchd2 (Coiled-coil-helix-coiled-coil-helix domain containing 2): Chchd2<H43> (adult stage, progressive) PMID:28589937; Chchd2<null> (decreased number) PMID:31799427; Chchd2<null> (adult stage) PMID:28589937
- comt (comatose): comt<1> (heat sensitive) PMID:25519897
- EndoB (Endophilin B): EndoB<4> (adult stage, decreased number) PMID:34933093
- iPLA2-VIA (calcium-independent phospholipase A2 VIA): iPLA2-VIA<null> (progressive) PMID:31548400
- park (parkin): park<25> (progressive) PMID:29497364; park<1> PMID:23055502; park<1> PMID:22219196; 10 more
- Pink1 (PTEN-induced putative kinase 1): Pink1<B9> (progressive) PMID:23867819; Pink1<B9> (decreased number) PMID:38092273; Pink1<B9> (decreased number) PMID:34244144; 14 more
- Rab32 (Rab32): Rab32<unspecified> PMID:23395371
- srl (spargel): srl<KG08646> (adult stage) PMID:28407521
- st (scarlet): st<M4> PMID:30154211; st<M1> PMID:30154211; st<M3> PMID:30154211; 2 more
- Synj (Synaptojanin): Synj<RQ> (adult stage) PMID:28331029
- TBPH (TAR DNA-binding protein-43 homolog): TBPH<Δ23> (adult stage) PMID:28625517
- Thor (thor): Thor<2> PMID:19684592
- vex (vexed): vex<MI09347> (adult stage, decreased number) PMID:36323700; vex<MI13384> (adult stage, decreased number) PMID:36323700; vex<MI12354> (adult stage, decreased number) PMID:36323700; 1 more
- Vmat (Vesicular monoamine transporter): Vmat<SH0459> (adult stage) PMID:20472063
